Ino80 complex
Candida tropicalis MYA-3404, Gene Ontology annotations

A multisubunit protein complex that contains the Ino80p ATPase; exhibits chromatin remodeling activity.

Identifier: GO:0031011
Synonyms: INO80 chromatin remodeling complex
Parent terms: is a INO80-type complex; part of nuclear chromosome
Aspect: cellular component
Evidence codes: IEA electronic annotation

Genes annotated directly (1):
- CTRG_00522 (chromatin-remodeling ATPase): part of, IEA
